Phenotype: lipid droplets present in decreased numbers
Species: Schizosaccharomyces pombe
Database: PomBase single-locus phenotype annotations
Description: A physical cellular phenotype observed in the vegetative growth phase of the life cycle in which cells contain fewer lipid droplets than normal.
Identifier: FYPO:0002552
Synonyms: fewer lipid droplets present during vegetative growth; lipid droplets present in decreased numbers during vegetative growth; lipid droplets present in reduced numbers; lipid particles present in decreased numbers
Parent terms: is a abnormal subcellular component during vegetative growth

Genes whose perturbation gives this phenotype (9):
- nem1 (Nem1-Spo7 phosphatase complex catalytic subunit Nem1): nem1delta (deletion, Western blot assay) PMID:30116786; nem1delta (deletion, microscopy) PMID:36695178
- bbl1 (phosphatidate cytidylyltransferase): bbl1-9 (amino_acid_mutation, Not assayed or wild type, microscopy) PMID:25318672
- nem2 (protein phosphatase regulator Nem2): nem2delta (deletion, microscopy) PMID:36695178
- ned1 (lipin, phosphatidate phosphatase Ned1): ned1-264 (amino_acid_mutation, Not assayed or wild type, Western blot assay) PMID:30116786
- dss1 (proteasome regulatory particle lid subunit Dss1): dss1delta (deletion, microscopy) PMID:30355493
- cut6 (acetyl-CoA/biotin carboxylase): cut6-621 (unknown, Not assayed or wild type, microscopy) PMID:30355493
- ppc1 (phosphopantothenate-cysteine ligase): ppc1-537 (amino_acid_mutation, Not assayed or wild type, microscopy) PMID:23091701
- mga2 (IPT/TIG ankyrin repeat-containing transcription regulator): mga2delta (deletion, microscopy) PMID:39652606
- cbf11 (DNA-binding transcription factor, CBF1/Su(H)/LAG-1 family Cbf11): cbf11(DBM) (amino_acid_mutation, Not assayed or wild type, microscopy) PMID:38482739; cbf11delta (deletion, microscopy) PMID:26366556; cbf11delta (deletion, microscopy) PMID:39652606; 2 more
